Organism: Homo sapiens
Source: ChEA3 tissue library, hematopoietic
Content: genes co-expressed with the factor in samples of this tissue

Co-expressed genes (300):
VN1R28P, ACTRT2, RP13-77O11.12, MTND4LP20, AC093084.1, IGLJ5, LARP7P4, RP11-402P6.9, OR8D2, KRTAP10-13P, RP11-753C18.8, RP11-366M4.18, RP11-448K10.1, KLK8, RPS28P1, OR5BN2P, RP11-402P6.15, AP001425.14, RP11-710E1.1, RBMXP2, NDUFB9P1, POU5F1P7, CDADC1, LINC02914, AP3B2,
TRAV36DV7, EPHX4, RP11-41L14.1, CCDC140, RBM22P13, TMPRSS15, ITPRID1, DLGAP2, RP11-511B7.1, RARB, RP11-123J14.1, CEACAM16, ZNF736P2Y, RP11-268G12.2, ELOA3DP, RP11-718B12.1, RP11-338O1.3, OR52K2, RP11-408E5.4, RP13-643D4.1, PDLIM1P1, TSPY13P, TAC1, RP11-340C20.3, ZNF705A,
OR2Y1, SRIP2, RCC2P1, AOX1, RPL21P50, CETN1, RP11-707M1.9, RP11-402P6.13, RP11-101E5.7, GGNBP2, POM121L4P, RBMXP4, MTCO3P31, SIGLEC20P, RP11-15P13.1, ADAD1P2, RPL9P31, CIBAR2, COX5BP8, CCNG1P1, RP11-322L17.1, SFMBT1, SMARCE1P2, APLP1, ZNF705D,
SRIP3, GTF2A1L, PMP2, AK6P2, RP6-159A1.2, RP1-85D24.3, TRDN, AC008265.2, DDX3P3, RP11-119H12.3, CTD-2200P10.1, PIGFP1, LRRC34P1, CIZ1, NCKAP1, SPDYE21, HOXD10, RGS8, SPDYE1, NSUN5P1, RP1-85D24.2, TXNDC2, ADGRE1, SNRPCP2, RP11-366M4.17,
MILR1, MTCO2P8, REXO1L2P, RPL30P16, COX6B1P4, PNLIPRP1, SKINT1L, LHCGR, MTERF1, FRG2HP, ATP5MC1P3, EIF4A2P3, BTF3P11, RP11-1281K21.9, SLC45A1, RP1-85D24.1, SPDYE6, CPXM2, PAX2, RP11-195C7.3, RP11-241F15.5, CDC27P1, HSD17B1, RP11-358N4.6, HOXD9,
FOXP1, ACE2, SYNDIG1, EPHB4, ADAD1, HYDIN, FAM201B, LRRC72, IP6K3, CHCHD4P5, EVX2, ABCC12, LGI2, CYP2C19, SPATA31C1, UGT3A1, TTC1, FRRS1L, SP5, ZNF285, PACRG, ZNF625, PECR, PPP1R1C, FHL5,
RP11-411B10.4, FUT5, TSGA10, TSPAN19, TMEM145, SRARP, CTB-16J4.1, TRIM4, COMMD10, INSRR, RP11-40G16.1, ABCA2, CCDC91, FBXL18, KIF6, ZSWIM7, XRCC3, HMGB1P47, SPTLC3, SRPK3, RP11-680E19.2, JAKMIP3, SETD5, ZNF625-ZNF20, SAMM50P1,
FAM174B, GLDN, CATIP, RASSF6, GNPNAT1, RPUSD4, CDK13, RP11-374M1.9, RP11-690D19.1, AP002962.1, STMP1, ZFHX4, CTD-2509G16.1, AOPEP, ADCY10P1, RBM48P1, NBDY, TANC2, LHX9, C12orf60, ZNF37A, OR5H6, SYT5, RFTN1P1, RP11-557J10.3,
AC110926.4, DEPDC1B, IGHVII-30-43, RP11-1267H10.3, ZNF480, CECR7, CYP46A1, SYCE2, TRGVB, ZNF670-ZNF695, HOXD13, GCM2, COPS7B, SOWAHB, NR2C2, PAQR8, NCOA4, HTN3, SSBP3, CLCA2, RFX6, HOXD8, RPS4XP3, GTF3AP2, RP11-681L4.2,
USP28, CDH6, PHF2P2, PSG9, RCOR2, ASPA, IGSF9, RP11-626K17.5, NBPF3, FAUP2, FBXO15, RP11-415I12.2, RPL30P11, SLC27A1, BRINP2, DLL3, DAZ4, MSH2, MAP3K13, NXN, ZC3H14, PON1, HMCN2, GLP2R, XX-CR54.1,
RBM47, FBXO48, TMEM212, NEK1, PAAF1, ZNF672, TNFRSF9, TRMT112P6, SCEL, ZFAT, SNX18P2, TMEM53, SP100, HSPE1P16, SNX31, TBX1, APELA, ERAP1, NWD1, SHOX, TNFRSF19, CYCSP39, ARL5C, RP11-67P15.1, PHKG1,
CHRNA1, ZBTB38, GJA3, MAP1S, MRPS15, POMT2, CCDC30, COMMD4, QTRT1, PARP1P1, RP11-250H24.2, ZNF157, SERPINA10, PAK5, BAGE2, CIMIP5, GNL2, LMNTD1, SYP, ELOA2, CFDP1, FNTA, GFAP, KLF2P4, RP11-74E24.2

Transcription factor: HOXD11 (homeobox D11)
